Organism: Xenopus tropicalis
Source: Alliance of Genome Resources disease annotations
Evidence codes: IEA electronic annotation

Associated genes (1):
- LOC116406470 (serine protease inhibitor A6-like): implicated via orthology, IEA based on Serpina6 (Mmu)

Disease: corticosteroid-binding globulin deficiency
An adrenal gland disease characterized by decreased levels of serum corticosteroid-binding globulin and cortisol, and in some cases hypo- or hypertension, and muscle fatigue that has material basis in heterozygous or homozygous mutation in the SERPINA6 gene on chromosome 14q32.
Identifier: DOID:0090030
Synonyms: CBG deficiency; Transcortin Deficiency
Parent terms: is a monogenic disease; is a Fatigue; is a adrenal gland disease
